# hepatoerythropoietic porphyria

Organism: Danio rerio
Source: Alliance of Genome Resources disease annotations
Evidence codes: TAS traceable author statement

An autosomal recessive cutaneous porphyria that is due to a deficiency of UROPORPHYRINOGEN DECARBOXYLASE in both the LIVER and the BONE MARROW. Similar to PORPHYRIA CUTANEA TARDA, this disorder is caused by defects in the fifth enzyme in the 8-enzyme biosynthetic pathway of HEME, but is a homozygous enzyme deficiency with less than 10% of the normal enzyme activity. Cutaneous lesions are severe and mutilating.

Associated genes (1):
- urod (uroporphyrinogen decarboxylase): implicated, TAS (tp61) PMID:9806541; TAS (tp61) PMID:24652768

Identifier: DOID:5230
Synonyms: erythrohepatic porphyria; erythrohepatic porphyrias; hepatoerythropoietic porphyrias
Parent terms: is a acute porphyria; is a Hepatic Porphyrias
